HP_ABNORMAL_SPERM_HEAD_MORPHOLOGY
Homo sapiens, MSigDB 2026.2.Hs, Human Phenotype Ontology

Abnormal sperm head morphology. A structural abnormality of the sperm head. [https://orcid.org/0000-0002-0736-9199, PMID:22198630]

Exact source: HP:0012865

Members (35):
- IQCN (IQ motif containing N)
- ACR (acrosin)
- BRDT (bromodomain testis associated)
- CCDC62 (coiled-coil domain containing 62)
- ACTL9 (actin like 9)
- CFAP91 (cilia and flagella associated protein 91)
- TSGA10 (testis specific 10)
- NUP210L (nucleoporin 210 like)
- ACTL7A (actin like 7A)
- TEKT3 (tektin 3)
- PMFBP1 (polyamine modulated factor 1 binding protein 1)
- SPACA1 (sperm acrosome associated 1)
- CATIP (ciliogenesis associated TTC17 interacting protein)
- CFAP70 (cilia and flagella associated protein 70)
- CATSPERT (catsper channel auxiliary subunit tau)
- AURKC (aurora kinase C)
- GGN (gametogenetin)
- USP26 (ubiquitin specific peptidase 26)
- CFAP69 (cilia and flagella associated protein 69)
- CFAP206 (cilia and flagella associated protein 206)
- STRC (stereocilin)
- ZPBP (zona pellucida binding protein)
- DNAH17 (dynein axonemal heavy chain 17)
- TTC29 (tetratricopeptide repeat domain 29)
- CEP112 (centrosomal protein 112)
- CYLC1 (cylicin 1)
- SUN5 (Sad1 and UNC84 domain containing 5)
- FBXO43 (F-box protein 43)
- SPATA16 (spermatogenesis associated 16)
- CATSPER2 (cation channel sperm associated 2)
- CCIN (calicin)
- CT55 (cancer/testis antigen 55)
- ARMC2 (armadillo repeat containing 2)
- GBA2 (glucosylceramidase beta 2)
- DPY19L2 (dpy-19 like 2)
